Organism: Rattus norvegicus
Source: Gene Ontology annotations
Aspect: biological process
Evidence codes: IEA electronic annotation; ISO sequence orthology

Genes annotated directly (3):
- Pdcd7 (programmed cell death 7): acts upstream of or within, ISO
- Perp (p53 apoptosis effector related to PMP22): involved in, IEA; ISO
- Siglec1 (sialic acid binding Ig like lectin 1): acts upstream of or within, ISO

Genes annotated directly: involved in, ISO (4):
Cd274 Icam1 Ccl5 Ido1

Further genes annotated to more specific terms (9):
Cd47, Lgals5, Zc3h8, Bbc3, Tp53, Wnt5a, Nfkbid, Adam8, Tgfb2

GO term: positive regulation of T cell apoptotic process
Any process that activates or increases the frequency, rate or extent of T cell death by apoptotic process.
Identifier: GO:0070234
Synonyms: positive regulation of programmed cell death of T cells by apoptosis; positive regulation of T lymphocyte apoptosis; positive regulation of T-cell apoptosis; positive regulation of T-lymphocyte apoptosis; up regulation of T cell apoptosis; up-regulation of T cell apoptosis
Parent terms: is a positive regulation of lymphocyte apoptotic process; is a regulation of T cell apoptotic process
Regulates: positively regulates T cell apoptotic process
Child terms with annotated genes: positive regulation of activation-induced cell death of T cells (2); positive regulation of activated T cell autonomous cell death (1); positive regulation of thymocyte apoptotic process (6); positive regulation of activated CD8-positive, alpha-beta T cell apoptotic process (1)
